CSNK1G2 (casein kinase 1 gamma 2)
Homo sapiens, KEA3, PhosD.All library

Content: substrates predicted by PhosD

Predicted substrates (88):
ABL1 ACTN1 ACTN2 ARHGEF7 ASAP1 BCR BLK BLNK BSPRY BTK CAPN1 CBL CBLB CERT1 CRK CRKL CSK ENAH FGR FRS2 FYN GRAP2 GRB2 HCK HLCS
INPP5D INPPL1 IRS1 ITCH ITK ITSN1 ITSN2 LASP1 LATS1 LCK LCP2 LYN MARK2 MNAT1 NCK1 NCK2 PIK3CA PIK3R1 PIK3R2 PLCG1 PRKCA PTPN11 PTPN6 PXN RNF10
RNF126 RNF2 RPH3AL SH2B2 SH3BP2 SHC1 SLA SLA2 SOS1 SPTA1 SPTAN1 SPTBN1 SRC STAP2 STAT5A STAT5B SYK TES TNS4 TRAF4 TRAF6 TRIM21 TRIM26 TRIM41 TRIM8
TRIP6 TYK2 UBASH3A UBASH3B USP39 USP5 VASP VAV1 VAV2 VAV3 WAS YES1 ZAP70
